Organism: Homo sapiens
Source: Harmonizome dataset Phosphosite Textmining Biological Term Annotations
Set type: biological term
Association: protein-biological term associations by occurrence of biological term in abstracts of publications describing phosphosite on protein
Measurement: association by text-mining

Genes (54):
ACACA, AKT1, APBB2, BCL10, BTK, CEBPB, CHUK, CREB1, DCP1A, EIF4EBP1, EP300, FOS, GSK3B, H3C1, HSF1, HSPB1, IKBKB, IRAK1BP1, IRF3, JAK2, JUN, MAPK1, MAPK14, MAPK3, MAPK8,
MPZ, MST1R, NFKB1, NFKBIA, NOS3, NR3C1, PIK3R1, POLR2A, PRKAA1, RAF1, REL, RELA, RPLP1, RPLP2, RPS6KA1, RPS6KA3, RPS6KA4, SMAD2, SRC, SRSF10, STAT1, STAT3, STAT5A, THEMIS2, TLR3,
TP53, TRIP6, TXN, WWOX

Set: p65
